Set: HCC1263
Species: Homo sapiens
Database: Harmonizome dataset Klijn et al., Nat. Biotechnol., 2015 Cell Line Gene Expression Profiles
Description: cell line derived from colon (Klijn et al., Nat. Biotechnol., 2015)
Set type: cell line
Association: gene-cell line associations by differential expression of gene across cell lines
Measurement: gene expression by RNA-seq

High expression (1067):
EFCAB14, PMM2, LOC100131655, UQCC4, AQR, ANKRD17, MIR1229, TRABD2A, NDUFA10, ALDH1B1, TEX264, EFCAB14-AS1, SCAMP2, ZDHHC3, ITFG2, MLYCD, ACOT11, NOXO1, PCSK7, TSPAN3, RPP25, IMPDH1, DENND4C, VIL1, TPRG1L,
MTFMT, COX18, RPP14, CPT2, ESRRA, CHMP1A, ERN2, STX3, SPIN2B, ETHE1, GDE1, IMP3, ADIPOR2, SPHK2, TRPM4, AAGAB, SIRAL1, CLN6, FREY1, UQCC5, DAB2IP, ST14, SLC35C1, FAM151A, SELENBP1,
CIAO2A, ARPC4, ETFA, TMEM54, SURF6, ACTL10, ARHGAP32, GLCE, PARS2, NOX1, ALG1, PATL1, ZNF629, CALML4, CLCN2, MANSC1, ZNF511, AXDND1, KLHL25, TPRN, ZDHHC20, RAB5IF, FASTKD4, REPS2, RPUSD1,
RETSAT, ADCK5, HPS6, MIGA2, EBPL, GPR35, GDPD3, SLC35A2, CFL1, SLC67A2, EPHB2, PLEKHB1, NFU1, GUCY2C, IVD, COG3, CAPN5, DAGLA, DAPK2, FUT2, EIF4EBP2, EMC8, GPX2, EHHADH, SGK2,
ANAPC1, MGAT4B, HECTD3, TOMM40, ARPC4-TTLL3, ARHGEF10L, FOXD2, FBXL14, LGALS4, SACK1E, DCTPP1, NOTCH1, FBXW5, SLC12A9, CHMP3, RNF103-CHMP3, NDUFA9, BSG, SLC67A1-AS, RALY, TMEM253, IL17RE, PRSS8, ZNF703, DGAT2,
RNPEP, NDUFA3, INTS14, VDR, EHHADH-AS1, TGIF2-RAB5IF, CAPN1, MSRB1, FRYL, EMC10, CERS6, RAB5C, SNRNP200, SUGT1P3, PLCB3, TRAF7, TMEM63A, LPCAT3, HDHD3, CXorf38, ADCK1, FBXO31, DNAJA3, IDH3A, GSDMB,
TMX2, STARD5, ATPAF1, PAQR8, MRPL16, FITM2, DOLK, TM9SF2, ZDHHC5, ATP1A1, SLC67A1, ABHD17C, DNAH3, COX8A, BCL2L15, PLS1, TUSC2, TMEM238, CHMP4B, NEURL1B, SLC25A26, EPB41L4B, PLEKHG6, CHP1, MCRIP2,
LOC100131373, NOLC1, IL17D, DDB1, LAD1, ACAA1, ACSL5, SLC12A2, KIF9, RAB11A, ATP2C2, EEF2KMT, GLYCTK, PPP2R1A, AGPAT2, IQGAP1, BBLN, MUC3B, SULT1A1, SBSPON, PEX5, ETS2, GARIN5A, BATF2, ANO9,
CASP7, CD9, CFAP157, SATB2, TMT1B, CA9, ACTR1B, C15orf62, GAK, FAAH, DGKQ, CD46, GFUS, AXIN1, VMA22, MED14, SPIRE2, SFT2D3, BAP1, PARP4, SLC9A3, TST, HSD11B2, ZNF576, JMJD7,
LARS2, KHK, APEH, KDELR1, C2orf15, GALK2, PDSS1, MARK2, GGCT, VGLL4, PIK3C2B, MARS2, SIAE, ACSS2, ARPIN, ECHS1, EPN1, NORAD, FBXL15, VTI1A, MRPL46, SRP14, SLC35E4, NPB, TM9SF4,
NOP9, COX5A, CYFIP1, PDSS2, ZDHHC12, MUC3A, VIPR1, RPAP1, CES3, PRELID1, RNPEPL1, MYH14, CORO1B, NICOL1, LOC100132272, DNPEP, CCDC88B, PSMG3-AS1, VWA8, RPE, DMAC1, SORD, CDHR5, LOC113230, ZDHHC9,
FRK, RAB40C, PDPK1, GMDS, NUDT22, FBXL6, CCNI2, AKAP1, KIAA2013, SPG11, KCNQ1, DECR2, SUCLG1, MSRB2, NUCLEOLIN, GRIN2D, ALG5, MICOS10-NBL1, RBM15B, ARF3, SLC25A20, PRDX5, MAOA, GOLIM4, CNPPD1,
CIB1, NRARP, FER1L5, PLAGL2, CASK, BECN1, MTCH2, IMP4, TMEM53, PLEKHA6, ARHGAP18, RPUSD2, M6PR, TYW1, FBXL22, COX4I1, ANKRD9, CAMKMT, AHCY, PREP, PKP2, CA13, PLPP2, AK3, CDIPTOSP,
SLC9A3-OT1, SPIN2A, MYCBP, LOC728975, AFG2B, LRRC28, ASL, NBL1, GJA9-MYCBP, GREP1, LOC100507283, LNX2, TRAPPC9, UQCRFS1, SLC25A39, FOXD2-AS1, ARPIN-AP3S2, ZNF774, PALD1, LYPLA2, FCGBP, SUMF1, TLDC2, SCP2, DDC,
PGAP6, NDUFAB1, SH3BGRL2, VPS33B, PCNX3, MPP7, SCAND1, TATDN2, MLXIPL, TMEM45B, OGFRP1, OAF, DTX4, TMPPE, UQCC3, CYBA, ADCK2, ATG2A, ZNRF2, GSDMA, PUDP, NEK4, RASL11A, LOC554206, C11ORF48,
KDM7A-DT, KCTD5, AP5M1, MYD88, CAT, COX14, GPI, RAB20, IGFALS, FDX1, AIFM3, PDXDC1, RFT1, TMEM87A, ALG11, ATP8B1, ADAP1, TIMM8B, SPR, DUSP18, AIFM2, COMMD4, ABHD14A-ACY1, PER2, SPATA13,
MAP2K5, SPCS1, WNK2, PRELID2, KLHL18, PAN3-AS1, LOC100129484, ASS1, DOLPP1, THEM6, GLYR1, ACADS, PCCA, OSBP, LINC00910, KLHDC4, PAXIP1-DT, ACY1, CCNP, SPATA2L, PROSER1, DPP8, AMBRA1, BORCS5, MRPS12,
RAET1E-AS1, SLC39A5, MED4, BDH1, SULT1A2, MMEL1, SPATA33, RNF32, PAQR4, FUT4, TBXAS1, CEL, DCAF1, ATP5F1D, AGMAT, CAMSAP3, SPG21, STUB1, NIPA2, LOC100505549, CLN3, EPCAM, LSR, PIWIL4, ACSF3,
YWHAH-AS1, RPP25L, SLC2A8, AKR7L, LOC100507634, RPS17, MDH2, ZC3H15, RGMB, TUBA4A, FOXM1, LY75-CD302, NUDT16L1, ZDHHC6, C2orf72, ARSD, KLF3-AS1, RAB11FIP1, PLEKHB2, ZDHHC24, TOLLIP-DT, SMPD2, DLL4, SYBU, GSS,
AKR7A3, LOC148709, PAFAH2, STAP2, ZFPM1, CST3, ST20-AS1, GHDC, MVP, SUSD1, RNF26, LRFN4, GNE, SNHG9, NDRG2, TTC39B, FAM86C2P, SLC29A3, NBEAL2, DGAT1, MXD3, PDE12, UBR1, MYORG, STARD10,
UFSP1, CEBPA, SMG7, SMAGP, XRN2, LPAR5, NAPA, COA4, ABHD2, CTSH, SLC33A2, SNX13, ABHD12, HIGD2A, TUFM, SLC52A2, CMTM8, F12, RNF43, RCC1L, ROCK2, CRYL1, PTDSS1, EPHB3, TMEM250,
AUP1, HYAL1, TSC22D1, AAMP, POLR1B, INTS5, DBI, OSBPL2, APOBR, SPTBN1, LOC100507258, CTDSP1, GAN, ACSS1, AP3S2, ABHD6, MRPL57, PRKAR1B, CYP3A5, PRXL2B, WDR82, DNAJC15, GPD1L, SAPCD2, LINC01003,
NOP2, STARD7, XPO4, URM1, MGAT5, POC1A, COXFA4L3, MUC20, TMEM168, SLC44A4, HOXB9, CEMIP, RAB15, UBAC1, LOC730183, ASB7, CRAT, LOC100128979, LGALS3, STK16, ABLIM2, LBR, GET4, FMO5, TMPRSS5,
NPTN, TMEM186, SDHAF1, HUS1, NECTIN3, TRAPPC6A, CDK8, SAC3D1, AXIN2, YAE1, LARGE2, ZNF710, DIAPH2, TNFRSF11A, TBC1D9B, TIGAR, TMEM62, HNRNPAB, ACVR1C, LOC100505564, BTBD1, AAR2, SRSF8, NOD1, SPNS2,
TELO2, COX5B, HPCA, GHITM, FAM81A, TMEM106C, LAMTOR1, AQP6, DPH2, ALG14, PIGU, ZBTB7A, HYKK, RGMB-AS1, PGAP1, FTCDNL1, ST20, SCNN1A, USPL1, NAT10, TTC12, BICDL3P, CNFN, NENF, LARP4B,
PPIH, SNORA10, PCSK6, IPMK, GRHL3, MIR4721, PRDM12, C1orf122, MIR4469, UBAP2, AVL9, CAPN15, CC2D1A, AACS, SHISA5, PTGES2, LOC390937, C9orf152, SDHD, TPTE2P5, CATIP, HR, USP5, RTKN, TMBIM6,
APH1A, LIPE, SLC68A1, GSPT1, LLGL2, PRR5L, RSPH1, ZNF592, HPS1, ATP1A1-AS1, PPARA, RPLP1, TGFBRAP1, SPATA2, ACAD8, NTHL1, BROX, GPR153, ENDOG, DNASE1, ABHD11, CGN, CELF5, POR, MIR4685,
CRY2, DDX18, AP5Z1, MYO15B, BOLA3, EHF, MLLT3, LOC145837, LMAN2, DEXI, TFAP4, ADCY4, FBXL19-AS1, KIF3B, FBXO34, PTPN4, FAM234A, NAPA-AS1, DCAF11, ANTKMT, SERF2, NOP16, GEMIN2P2, DIS3, MLEC,
FARP2, MRPS34, SFXN2, MRRF, SLC27A4, SUCLA2, DLD, GLB1L2, RPS6KA1, CAB39L, MIR1282, MAPK3, AKR7A2, TMEM179B, GXYLT2, SATB1, ARRDC4, MIPEP, ARHGEF19, S100A14, PPP2R5A, MRPS11, PCBD1, TMEM177, TMEM248,
MYO5B, GALNT4, DCP1B, MIR1825, SLC16A13, PRSS36, LRRC75A, BORA, SNHG17, ANKH, RRN3, EFNA2, CMAS, SNX12, EFL1, TTC16, EI24, TRAF5, AP1S1, PRMT2IP, ATP1B1, SLC2A9, PLPBP, PPP1R16A, MICOS10,
POFUT1, FAM86C1P, EFNB1, LRRC57, POC1B-GALNT4, PCYT2, CPNE1, LONRF3, NAGPA, PMPCA, MAGI1, NODAL, SPATA6L, FRAT2, TMED4, RHBDD2, PPDPF, RABL6, CLTB, MIR4695, ITPKA, ATP6V0E1, HNF1A, PCAT6, RALGAPA2,
SMIM22, MIR4641, ARPC5L, PPP4R3B, PRKAR2A, CSK, NKD1, BCKDHB, RRP9, B4GALT7, CHDH, COX6B1, LSM4, ARFGEF1, ICA1, RARRES1, CLEC16A, TIMM10B, NOXA1, CNNM4, TMED6, PEX11G, NGRN, BRK1, NDUFS1,
PGAP3, MGST3, POP1, DENND1A, FZD5, RAD54B, UTP14C, EDC3, PKP3, COPS9, TCTA, POLG, PDCD6IP, PEX11A, VPS9D1-AS1, AMACR, C20orf144, RAB1A, TMC4, RPIA, MIP, EMP2, GFER, DGKH, KDM7A,
MIR2110, SCAP, SIGMAR1, RNASE4, TMEM127, CSTPP1, PPP2R1B, UNC93B1, VILL, SNORC, JMJD8, SLC27A3, SLC30A9, DLAT, CD99P1, MRPL42P5, TNFSF13, PPFIA3, SNX1, NOSTRIN, GDPGP1, LFNG, PANK1, HMGCL, ANKRD42,
SLC7A8, GLTPD2, PTPRB, TYSND1, DNAH1, MIR3176, RAPGEFL1, SYAP1, HMGA1P8, TMF1, KDM5A, ISG20L2, ACTR2, GFM1, PTPA, CIAO3, LSM5, MAPK13, ALDH2, SLC25A44, SLC37A1, SORL1, SFT2D2, MAP2K6, TM2D3,
SKIC8, SYNGR2, LOC100288846, GANC, UBAC2, ELOB, CCZ1B, NAGPA-AS1, TMEM87B, USP8, HSPA8, NPDC1, MOB1A, LOC401068, PPA1, METTL26, IL32, PPIL6, GORASP1, CORO7, C1QTNF3-AMACR, FAM120A2P, KLHL36, TMEM129, C15orf61,
REPIN1, SIK2, EIF3B, ELF3, MLF2, ATP5MF, NCBP2AS2, TMEM9B, KLF5, PDIA3, RPN2, KRTCAP3, PEX16, GSPT2, AHCYL2, NAPRT, ERLIN2, ELAPOR1, DLEU1, PTK6, DIS3L2, LINC01431, RPS6KA4, ERC1, CHD4,
HSPE1, FGFR4, TMEM123, SLC10A5, CYB5A, GTPBP6, URGCP, ARF5, DNAJC30, GFPT1, NIPAL1, MLXIP, JMJD7-PLA2G4B, ZNF792, EIF4G2, DHRS7B, TSPAN6, PTPN18, MIOS, IQCE, GLB1, DNM1P35, AGAP1, ZNRF3, SELENOS,
XPO6, COA3, HYAL3, TLCD2, CORO7-PAM16, SMPD4, B2M, RPUSD4, RASAL1, MKRN1, CDK18, ANG, SLCO4A1-AS1, GPD1, PUM3, C8orf33, ERI2, TOR3A, ELF1, TOE1, DLEC1, GALM, POLD2, KBTBD8, SUOX,
PPP4C, PHETA1, UBE4A, WHAMM, LRRCC1, ZNF384, NCOA6, ZNF575, PLP2, CLDN4, INPP5J, GNL3, SLC6A6, CNTD1, PGRMC1, MISP, ACSM3, FPGS, RBM47, NDUFS3, MRPL49, ACTR8, CNOT11, PLCD1, WNK4,
ALDH9A1, PFKFB2, ACVR1B, SDHC, PPP1R36, SLCO4A1, ATP5MC3, NXT1, ENTPD6, SGPP2, POLR1A, TMBIM1, GPN2, TEAD4, SLC35F5, NDUFV1, SEC16A, RPS6KB2, CHCHD2, SFMBT1, THRA, CYP2S1, VWA5B2, HSPE1-MOB4, AQP11,
FHIP1B, DPP3, FXYD3, IDH1, ZNF668, LOC100130705, DDX56, DUSP16, GRTP1, NDUFB3, UBR3, LOC100507424, SLC8A2, HYCC2, SIN3A, NOL4L, MRPS28, ANKRD19P, SESN1, CYB5B, PDS5B, OXNAD1, ZMIZ2, TLNRD1, ERCC5,
CTSS, MYO1D, RNPS1, HMOX2, DPM2, SOX9, CA12, LINC01134, HM13, DUSP28, LMBR1, GTF3C2-AS1, KCNN4, OTULINL, LACC1, NUDT15, GALNT3

Low expression (526):
GSK3B, C1orf52, MAK, ZNHIT6, GPN3, GDI1, NELFE, XPOT, C6orf62, HVCN1, MECP2, NAP1L1, NUDT3, PHF1, SH3GLB1, GIT2, AARS1, VBP1, FRG1, ZDHHC17, C5orf15, RPL10, OGFRL1, LOC100506023, ARFGAP3,
ZCCHC8, RUMY2, ZNF449, DDX55, HECTD2, CAPS2, MSL1, MEIS1, GABARAPL2, FXR1, CLDND1, ST6GALNAC6, EIF1, SRGAP2, HACE1, CLK2, HS2ST1, SNAP47, PAQR3, EID3, TRIM23, SLF2, DYNC2H1, DPY30, RING1,
LOC400927, ZSCAN26, GTF2B, SSX2IP, RPF1, COMMD2, TMEM237, MYH3, DDX42, FBXL20, CRIPT, SIX1, ABI3BP, RABEP1, PBX2, COQ10A, SPARCL1, KHDC1, RANBP9, RNF10, GFM2, MICU1, ZFP1, TNKS2, CYLD,
TTC27, ZNF333, GTF2H4, STARD3, SLC38A2, SYNRG, PACS1, TNFRSF13C, TAS2R5, NPPA, FMNL3, LINC00652, MARS1, IKBIP, NEDD1, DENR, CNPY4, WDR19, TMEM121, LIX1L, CERS5, KRABD2, TGFB3, COQ5, KIF3A,
NUCB2, TSPAN10, FAM50A, PLRG1, DNAJB4, DCTN2, TERF2IP, VMA21, LOC100128288, RNF215, SYNC, TIMELESS, RUFY3, METAP2, JADE1, NMT1, ERBIN, PPM1E, BTRC, DHX57, ZSWIM8-AS1, DNAJC28, KIF26B, DZIP1L, TMEM263,
PIP4K2B, SENP5, SRP19, VAPA, PAIP2, CSGALNACT2, DCP2, RPS10-NUDT3, LOC100507071, RAD51C, MNMIP1, CASC3, ZBTB22, TBC1D15, RIT1, PRKAR1A, BNIP3L, FBXL9P, USP32, RAD17, PALS2, CEP85L, NEK1, SLC24A5, SPATA1,
CDK17, FRA10AC1, USO1, C16orf86, RHOQ, TXNDC15, EXOSC9, MPHOSPH9, HPF1, LARS1, CEP170, SEPTIN5, PPP2CB, SRGAP2B, PER3, ATXN2, SUDS3, THOC5, CDIN1, SNORD49B, GPR146, SGTB, FAM229B, TMEM268, DVL2,
ANKRD40, FAM114A2, SNORD45A, CCDC88A, OSBPL8, AP3M1, PHF13, TMCC1-DT, FAM53C, CDC27, MYEF2, SELENOF, LOC100652897, APPBP2, KLHL7, ZSWIM8, PSMC5, SLU7, ST3GAL3, CDK5RAP3, FAM171A2, POLR3D, BACH2, RUMY4, RGS20,
LOC100506844, SCARF2, SYT15, NR3C1, PRRC1, HNRNPA3, C5orf24, FAM184A, RUFY2, MTX1, CUTC, PRRC2A, NEMP1, XTBD1, SRSF11, PLEKHO1, AATF, SMIM13, MIS12, BBS10, DDX50, FAM227A, CRLF1, FUNDC2, NUDT17,
PTBP2, SMAD5, CMTM3, TAF9B, PDZD4, FMR1, SRP68, ZSWIM7, FBN1, NUFIP2, RXRB, ANKLE2, R3HDM2, ATG10, CSRNP2, ANKDD1A, MAD2L2, SLC23A2, RPAP2, BMS1P20, LRRC37BP1, TRERF1, PURA, DPYD, DMXL1,
NFKBIL1, ULK1, HMGXB4, ENTPD1, ZNF512B, TANC2, CNIH3, BRD8, RBBP4, DDIT3, SAXO6, PPM1F, ANXA2R, PRIM1, YPEL5, LOC440434, CEP290, SLC31A2, FXR2, ZRANB2, VARS2, RAD51D, USP14, AMZ2, DCTN4,
C1QL4, RASGRP1, HYCC1, FBXO43, ZSCAN9, RASSF8, CENPT, PDGFC, GPANK1, GLIPR1L1, SLC39A6, A1BG, LOC100506639, AHI1, MAP6D1, SHROOM2, SKA1, MTMR7, LOC100507250, CEP135, RAB42, CHST11, N4BP1, CDK14, PAFAH1B1,
PAPSS1, TCTN1, PWP1, MDGA1, BBS7, ROPN1L, NUDT9, ZNF10, ALS2, CDKL3, TSNAX-DISC1, SEPT5-GP1BB, S100PBP, MED7, CFDP1, SNORD45B, PPP3CC, TRIM39, SEC24C, ANKRD37, LINC01140, LRRC46, SLC30A6, STAC2, SMCHD1,
THOC1, PPP4R1, PPFIA4, OTUD4, RAPGEF4, BAG6, STRADA, RFC4, CLIP1, EDARADD, DHX16, KCNAB1, DBN1, PIK3C3, MCTP1, CRLF3, SMARCAL1, RXYLT1, VPS37A, MCRIP1, CWC25, ACTA1, TSNAX, SPECC1L, MTMR9,
ZCWPW2, SNORA70, EXTL2, LOC100506679, CLGN, TSPAN4, SNX24, SNORD4B, UBE2B, TUBB, SNAPC1, STAT2, FBXO15, ZNF76, IFT80, HAX1, CHST15, MT-TT, SMARCE1, JMJD6, WIPF2, ESF1, TMPO, SPOCK2, GLT8D2,
GON4L, SNORA67, WHRN, MTMR3, MXI1, CATSPERE, RBMXL1, CKAP4, ALG6, HTATSF1P2, PKN2, SLC26A4, BCAP29, TMEM185A, MAPK1IP1L, SNORD45C, NIN, CD99L2, GNB1, CFAP53, SRRD, RPS6KB1, TTLL1, CETN3, HNRNPDL,
NPHP3-ACAD11, HOMER3, VAT1, ZNF232, HCFC2, THAP9-AS1, STXBP4, TFAP2A, KCTD2, PNMA1, PCNP, PTGR2, PKD2, BOLA3-DT, ZRANB1, DDX19B, UBE2L6, TAOK1, DTX3, NEXN-AS1, DMTF1, WBP2, MAP7D1, MED1, RNASEH2A,
RBMS1, GNG5, DUT, NOCT, SNRPC, CLIC4, ACRV1, LINC00674, ZNF624, IFT43, PPM1K, STK32C, SLC26A10P, METTL4, MYL6B, APOL2, ATF4, KRTCAP2, OGA, TJAP1, RDX, CEP97, LOC100507554, POLR3F, LOC100506548,
PHAX, ZNF84, LINC00641, LOC286367, GRPEL2, SS18, DPF1, SUPT3H, SSH1, TLK2, GTF2H2C, P4HA1, GLIPR1, H2AZ1, MSTO1, HNRNPH3, REEP2, CEP120, SKIDA1, BTAF1, PLEKHM3, TMA16, CBX1, NANOS1, WDR47,
TRIM27, PPP2CA, SPAST, POFUT4, SNRPB2, EFCAB7, SACS, RAB2B, CKS1B, CKMT2, MSTO2P, ZNF546, FBXO6, RHOT1, FAM228B, NLRC4, TOMM20, CC2D2B, PDZD2, OPRL1, ARHGAP9, BRD2, ODF2L, WSB1, BICD2,
SEC62, C17orf75, EGLN1, RBBP9, PPIP5K2, SLC15A4, DESI2, PTTG1, KHDC4, PCGF6, ZEB1, CNTROB, FAM131A, TBL1X, GGNBP2, FERMT2, MPP2, PHTF2, NSFL1C, RIPOR1, SCUBE3, ADORA2A-AS1, POLR1HASP, AFF4, TEX14,
SIRPB2
